GO term: peptide antigen assembly with MHC class I protein complex
Species: Gallus gallus
Database: Gene Ontology annotations
Description: The binding of a peptide to the antigen binding groove of an MHC class I protein complex. Class I here refers to classical class I molecules.
Identifier: GO:0002502
Parent terms: is a peptide antigen assembly with MHC protein complex; part of MHC class I protein complex assembly; part of antigen processing and presentation of peptide antigen via MHC class I
Aspect: biological process
Evidence codes: IBA biological aspect of ancestor; IEA electronic annotation

Genes annotated directly (5):
- B2M (beta-2-microglobulin): involved in, IEA
- TAPBPL (TAP binding protein like): involved in, IBA; IEA
- CALR (calreticulin): involved in, IEA
- TAPBP (TAP binding protein): involved in, IBA
- PDIA3 (protein disulfide isomerase family A member 3): involved in, IEA
